Organism: Gallus gallus
Source: Gene Ontology annotations
Aspect: cellular component
Evidence codes: IBA biological aspect of ancestor; IEA electronic annotation; ISS sequence or structural similarity

Genes annotated directly (6):
- CNOT10: part of, IEA; ISS; IBA
- CNOT11: part of, IEA; IBA
- CNOT4: colocalizes with, IEA | part of, IEA; IBA
- CNOT7: part of, IEA; ISS
- PATL1 (PAT1 homolog 1, processing body mRNA decay factor): colocalizes with, IEA
- TNKS1BP1 (tankyrase 1 binding protein 1): part of, IBA; IEA

Genes annotated directly: part of, IEA (4):
CNOT9, CNOT1, CPEB3, CNOT8

Further genes annotated to more specific terms (1):
- CNOT2

GO term: CCR4-NOT complex
The Ccr4-Not complex is an eukaryotically conserved deadenylase that can initiate cytoplasmic mRNA decay, and reduce translation by releasing poly(A)-binding protein (Pab1/PABPC1). Ccr4-Not contains seven core subunits, including two poly(A)-specific exonucleases, Ccr4/CNOT6/CNOT6L and Caf1/Pop2/CNOT7/CNOT8.
Identifier: GO:0030014
Parent terms: is a intracellular protein-containing complex
Child terms with annotated genes: CCR4-NOT core complex (5)
